Organism: Drosophila melanogaster
Source: Gene Ontology annotations
Aspect: biological process
Evidence codes: IBA biological aspect of ancestor; IDA direct assay

Genes annotated directly (3):
- tefu (telomere fusion): involved in, IDA PMID:22024169
- mei-W68 (meiotic W68): involved in, IDA PMID:22024169; IBA
- mei-41 (meiotic 41): involved in, IDA PMID:22024169

Further genes annotated to more specific terms (2):
corolla, trem

GO term: meiotic DNA double-strand break processing
The cell cycle process in which the 5' to 3' exonucleolytic resection of the DNA at the site of the break to form a 3' single-strand DNA overhang occurs. This takes place during meiosis.
Identifier: GO:0000706
Parent terms: is a DNA double-strand break processing; is a meiotic cell cycle process
Child terms with annotated genes: meiotic DNA double-strand break processing involved in reciprocal meiotic recombination (2)
